# ELL

Organism: Homo sapiens
Source: miEAA, miRTarBase mature

microRNAs (28):
- hsa-miR-6733-5p
- hsa-miR-27a-5p
- hsa-miR-769-3p
- hsa-miR-4756-5p
- hsa-miR-4668-5p
- hsa-miR-149-3p
- hsa-miR-4270
- hsa-miR-6877-5p
- hsa-miR-6785-5p
- hsa-miR-4728-5p
- hsa-miR-3153
- hsa-miR-6754-5p
- hsa-miR-1321
- hsa-miR-3065-5p
- hsa-miR-7-2-3p
- hsa-miR-6883-5p
- hsa-miR-5004-5p
- hsa-miR-4441
- hsa-miR-4327
- hsa-miR-611
- hsa-miR-7-1-3p
- hsa-miR-3131
- hsa-miR-541-3p
- hsa-miR-4739
- hsa-miR-654-5p
- hsa-miR-6739-5p
- hsa-miR-7706
- hsa-miR-6134
